GO term: synaptic transmission, cholinergic
Species: Sus scrofa
Database: Gene Ontology annotations
Description: The vesicular release of acetylcholine from a presynapse, across a chemical synapse, the subsequent activation of dopamine receptors at the postsynapse of a target cell (neuron, muscle, or secretory cell) and the effects of this activation on the postsynaptic membrane potential and ionic composition of the postsynaptic cytosol. This process encompasses both spontaneous and evoked release of neurotransmitter and all parts of synaptic vesicle exocytosis. Evoked transmission starts with the arrival of an action potential at the presynapse.
Identifier: GO:0007271
Synonyms: cholinergic synaptic transmission
Parent terms: is a chemical synaptic transmission
Aspect: biological process
Evidence codes: IBA biological aspect of ancestor; IEA electronic annotation

Genes annotated directly (4):
- ANXA9 (annexin A9): involved in, IEA
- CHRNA4 (cholinergic receptor nicotinic alpha 4 subunit): involved in, IBA; IEA
- CHRNB1 (cholinergic receptor nicotinic beta 1 subunit): involved in, IBA; IEA
- CHRNB2 (cholinergic receptor nicotinic beta 2 subunit): involved in, IBA; IEA

Genes annotated directly: involved in, IBA (13):
CHRND, CHRNA6, LOC100512810, CHRNA2, CHRNA5, CHRNA10, CHRNA7, RIC3, CHRNA9, CHRNB3, CHRNA3, CHRNG, CHRNA1
